Organism: Homo sapiens
Source: Gene Ontology annotations
Aspect: molecular function
Evidence codes: IBA biological aspect of ancestor; IDA direct assay; IEA electronic annotation; TAS traceable author statement

Genes annotated directly (2):
- SLC35B2 (solute carrier family 35 member B2): enables, IDA PMID:12716889; TAS; IBA; IEA
- SLC35B3 (solute carrier family 35 member B3): enables, IDA PMID:16492677; TAS; IBA

GO term: 3'-phosphoadenosine 5'-phosphosulfate transmembrane transporter activity
Enables the transfer of 3'-phosphoadenosine 5'-phosphosulfate, a naturally occurring mixed anhydride synthesized from adenosine 5'-phosphosulfate, from one side of a membrane to the other.
Identifier: GO:0046964
Synonyms: 3'-phosphoadenosine 5'-phosphosulphate transporter activity; adenosine 3'-phosphate 5'-phosphosulfate transmembrane transporter activity; PAPS transporter activity
Parent terms: is a adenine nucleotide transmembrane transporter activity; is a purine ribonucleotide transmembrane transporter activity; is a sulfur compound transmembrane transporter activity
